Organism: Arabidopsis thaliana
Source: Gene Ontology annotations
Aspect: molecular function
Evidence codes: IBA biological aspect of ancestor; IDA direct assay; IEA electronic annotation

Genes annotated directly (4):
- ITPK4 (inositol 1,3,4-trisphosphate 5/6-kinase 4): enables, IDA PMID:17698066; IEA; IBA
- AT4G33770 (Inositol 1,3,4-trisphosphate 5/6-kinase family protein): enables, IDA PMID:17698066; IEA; IBA
- AT4G08170 (Inositol 1,3,4-trisphosphate 5/6-kinase family protein): enables, IDA PMID:17698066; IEA; IBA
- ITPK1 (Inositol 1,3,4-trisphosphate 5/6-kinase family protein): enables, IDA PMID:9126335; IEA; IBA

GO term: inositol-1,3,4-trisphosphate 5-kinase activity
Catalysis of the reaction: 1D-myo-inositol 1,3,4-trisphosphate + ATP = 1D-myo-inositol 1,3,4,5-tetrakisphosphate + ADP + H+.
Identifier: GO:0052726
Synonyms: inositol 1,3,4-trisphosphate 5-kinase activity
Parent terms: is a inositol trisphosphate kinase activity
